# guanidinopropionase activity

Organism: Gallus gallus
Source: Gene Ontology annotations
Aspect: molecular function
Evidence codes: IBA biological aspect of ancestor; IEA electronic annotation

Catalysis of the reaction: 3-guanidinopropanoate + H2O = beta-alanine + urea.

Genes annotated directly (1):
- AGMAT (agmatinase): enables, IBA; IEA

Identifier: GO:0047972
Parent terms: is a hydrolase activity, acting on carbon-nitrogen (but not peptide) bonds, in linear amidines
